# A 771726

Organism: Homo sapiens
Source: Harmonizome dataset CTD Gene-Chemical Interactions
Set type: chemical
Association: gene-chemical associations by manual literature curation
Measurement: association by literature curation

Genes (20):
- DHODH (dihydroorotate dehydrogenase (quinone))
- IL10RA (interleukin 10 receptor subunit alpha)
- CCNE1 (cyclin E1)
- CDC25A (cell division cycle 25A)
- LCK (LCK proto-oncogene, Src family tyrosine kinase)
- MAP2K1 (mitogen-activated protein kinase kinase 1)
- RB1 (RB transcriptional corepressor 1)
- CCNA2 (cyclin A2)
- TP53 (tumor protein p53)
- EIF4EBP1 (eukaryotic translation initiation factor 4E binding protein 1)
- RPS6KB1 (ribosomal protein S6 kinase B1)
- CDKN1A (cyclin dependent kinase inhibitor 1A)
- NFKB1 (nuclear factor kappa B subunit 1)
- AKT1 (AKT serine/threonine kinase 1)
- TNF (tumor necrosis factor)
- CCND2 (cyclin D2)
- NFKBIA (NFKB inhibitor alpha)
- GYPA (glycophorin A (MNS blood group))
- RELA (RELA proto-oncogene, NF-kB subunit)
- TGFB1 (transforming growth factor beta 1)

Link: http://ctdbase.org/detail.go?type=chem&acc=C072876
